microRNA set: NONHSAG009141
Species: Homo sapiens
Database: miEAA, NPInter mature

microRNAs (1):
- hsa-miR-431-5p
